BIOCARTA_EGF_PATHWAY
Homo sapiens, MSigDB 2026.2.Hs, BioCarta pathways

EGF Signaling Pathway. The epidermal growth factor (EGF) peptide induces cellular proliferation through the EGF receptor, which has a tyrosine kinase cytoplasmic domain, a single transmembrane domain and an extracellular domain involved in EGF binding and receptor dimerization. Inhibitors of the EGF receptor are being pursued as potential cancer therapies and EGF may stimulate wound healing. Mutation of the EGF receptor has been associated with cancer in humans. The proliferative effects of EGF are signaled through several pathways. Binding of EGF results in EGF receptor dimerization, autophosphorylation of the receptor, and tyrosine phosphorylation of other proteins. The EGF receptor activates ras and the MAP kinase pathway, ultimately causing phosphorylation of transcription factors such as c-Fos to create AP-1 and ELK-1 that contribute to proliferation. Activation of STAT-1 and STAT-3 transcription factors by JAK kinases in response to EGF contributes to proliferative signaling. Phosphatidylinositol signaling and calcium release induced by EGF activate protein kinase C, another component of EGF signaling. Crosstalk of EGF signaling with other pathways make the EGF receptor a junction point between signaling systems.

Members (27):
- CSNK2A1 (casein kinase 2 alpha 1)
- EGF (epidermal growth factor)
- EGFR (epidermal growth factor receptor)
- ELK1 (ETS transcription factor ELK1)
- FOS (Fos proto-oncogene, AP-1 transcription factor subunit)
- GRB2 (growth factor receptor bound protein 2)
- HRAS (HRas proto-oncogene, GTPase)
- JAK1 (Janus kinase 1)
- JUN (Jun proto-oncogene, AP-1 transcription factor subunit)
- MAP2K1 (mitogen-activated protein kinase kinase 1)
- MAP2K4 (mitogen-activated protein kinase kinase 4)
- MAP3K1 (mitogen-activated protein kinase kinase kinase 1)
- MAPK3 (mitogen-activated protein kinase 3)
- MAPK8 (mitogen-activated protein kinase 8)
- PIK3CA (phosphatidylinositol-4,5-bisphosphate 3-kinase catalytic subunit alpha)
- PIK3R1 (phosphoinositide-3-kinase regulatory subunit 1)
- PLCG1 (phospholipase C gamma 1)
- PRKCA (protein kinase C alpha)
- PRKCB (protein kinase C beta)
- RAF1 (Raf-1 proto-oncogene, serine/threonine kinase)
- RASA1 (RAS p21 protein activator 1)
- SHC1 (SHC adaptor protein 1)
- SOS1 (SOS Ras/Rac guanine nucleotide exchange factor 1)
- SRF (serum response factor)
- STAT1 (signal transducer and activator of transcription 1)
- STAT3 (signal transducer and activator of transcription 3)
- STAT5A (signal transducer and activator of transcription 5A)
